# Hepatitis C virus genotype 2 NS2 protein

Organism: Homo sapiens
Source: Enrichr library Virus-Host PPI P-HIPSTer 2020
Set type: human proteins that interact, or are predicted to interact, with a virus or viral protein
Resource: http://phipster.org/

Genes (15):
ARHGEF4, BAG3, ELAVL1, EP300, ESR1, FN1, GRB2, HSPA4, MSN, SRC, STAT1, STAT3, TERF1, TERF2, VCAM1
